Organism: Homo sapiens
Source: miEAA, NPInter mature

microRNAs (12):
- hsa-miR-29a-3p
- hsa-miR-193b-3p
- hsa-miR-200b-5p
- hsa-miR-338-3p
- hsa-miR-520a-5p
- hsa-miR-340-5p
- hsa-miR-200c-3p
- hsa-miR-429
- hsa-miR-29b-2-5p
- hsa-miR-100-5p
- hsa-miR-29c-3p
- hsa-miR-652-3p

microRNA set: YBX3
